Gene set: cardiac muscle cell differentiation
Species: Homo sapiens
Database: Harmonizome dataset GO Biological Process Annotations 2015
Description: The process in which a cardiac muscle precursor cell acquires specialized features of a cardiac muscle cell. Cardiac muscle cells are striated muscle cells that are responsible for heart contraction. (Gene Ontology, GO_0055007)
Link: http://amigo.geneontology.org/amigo/term/GO:0055007
Set type: biological process

Genes (25):
- RARB (retinoic acid receptor beta)
- CBY1 (chibby 1, beta catenin antagonist)
- NRG1 (neuregulin 1)
- TSC1 (TSC complex subunit 1)
- TBX5 (T-box transcription factor 5)
- RARA (retinoic acid receptor alpha)
- IFT88 (intraflagellar transport 88)
- ITGB1 (integrin subunit beta 1)
- CACYBP (calcyclin binding protein)
- CALR (calreticulin)
- RXRA (retinoid X receptor alpha)
- CRIPTO (cripto, EGF-CFC family member)
- MESP1 (mesoderm posterior bHLH transcription factor 1)
- MEF2C (myocyte enhancer factor 2C)
- NOX4 (NADPH oxidase 4)
- TBX3 (T-box transcription factor 3)
- MYOCD (myocardin)
- GATA6 (GATA binding protein 6)
- NKX2-5 (NK2 homeobox 5)
- BMP2 (bone morphogenetic protein 2)
- IFT20 (intraflagellar transport 20)
- SOX6 (SRY-box transcription factor 6)
- RXRB (retinoid X receptor beta)
- KDM6B (lysine demethylase 6B)
- SLC9A1 (solute carrier family 9 member A1)
